hsa-miR-656-5p
Homo sapiens, DIANA-TarBase v9

Targets supported by HITS-CLIP (759):
MSANTD3, C5orf15, DDX17, RPA1, ABHD2, KIF1C, GRIN2A, PDE3A, CDCA8, SCD5, SH3BP5, ARF6, FGFR1OP2, PRPF40A, ARHGAP5, NFKBIL1, SPATA6, ENSG00000285713, AHCYL1, WDFY3, PLXND1, BCL9L, CAMK1D, XPO1, SORL1,
DUSP7, BTBD7, CEBPZ, ATOX1, PLS3, ENSG00000283228, FOLR2, APLP2, TTLL11, CD2BP2, TM9SF1, KCNF1, SNW1, SLC5A6, SECISBP2L, HOMEZ, APBB1, PARN, FAM219A, MACF1, TMTC3, CEMIP2, MSH2, CUL3, ZNF704,
PLEC, USP47, VWA8, JMY, BPNT2, SHANK3, ASAH1, DNM1, ZC3H18, PRPF8, CHD2, ENSG00000284461, SPG11, SLITRK5, AKAP9, KSR1, RAPGEF4, MATR3, RIOX1, LANCL3, UBE2E2, ZMYM4, RELN, MAN2A1, SHC3,
FZD3, SRSF2, KEAP1, RLF, RAP1GDS1, TENM2, KIF3A, MBNL1, NEK11, CAMK2B, NISCH, TEF, ENSG00000281938, DGLUCY, FBXW7, TRANK1, VTA1, CHD4, EFTUD2, UBQLN2, PRRC2C, EDC4, CNR1, SLC16A2, BOD1L1,
DNAJC13, SLC4A8, BICD2, TMEM178B, NEDD4, PTPN13, TRPC1, EPC2, CFAP68, DRG2, KIDINS220, NTRK2, ENSG00000258465, SKIC2, LNPEP, PIK3CA, PALLD, ABLIM1, RBM41, GPRASP3, ENSG00000282218, ABCA10, ATG13, SLAIN2, ZFC3H1,
ENSG00000285635, FLRT3, PDZD4, RNF167, MADD, NUMA1, FBXL15, ARHGEF9, LRRC8A, CEP41, BAG3, EPHA4, ANKS1B, VPS9D1, INPP4A, ADAM10, OTUB1, NUMBL, EML5, PPP1R37, CNTROB, CSPG4, CSGALNACT2, FRY, DUSP11,
B4GALNT1, TRMT1L, PPP1R16B, SATB1, LONP1, GPSM1, MB21D2, TOM1L2, PCM1, NMT1, TRPS1, TGFBR2, HNRNPM, SAMD12, VDAC3, LYST, KPNB1, RETREG3, FAM107B, APEX1, CHRM3, ATP7A, PAK2, C2orf80, DISP2,
PIK3C2B, ENSG00000277971, RAP2A, DYRK1A, RABGEF1, CCT4, KCNJ9, GTF3C4, XIAP, GRIN1, RNF175, PPP3CB, ZNF438, HERC1, TTC28, REPS1, NRXN3, CRTAC1, KPNA3, ENSG00000285130, GRM1, RPL6, UGGT2, PLEKHA3, SCN8A,
SRGAP2, CENPC, PIGZ, CCNG1, OSBPL8, SORCS1, TPP1, HIKESHI, ARHGEF12, RAB10, ITPR1, KCND3, KIF1B, COPA, CEND1, PRUNE2, FBXO45, SORBS1, CDK17, GPS1, CDV3, OBSL1, LRP1, AMOTL2, VWF,
PLXNA4, CLMN, MCF2L2, SPOCK2, DTWD1, HTR1A, TAF2, SAFB2, NDRG1, GALK2, BLOC1S5-TXNDC5, KCTD21, MAGED1, LHFPL4, SYNRG, ADNP2, NUDC, STAT6, SYNE1, NFASC, NEK4, EXOC8, HERC3, PAICS, NKTR,
TIMP2, ENSG00000288894, ATP8A1, CAMK2G, POLD2, ASTN1, ARPP19, TMEM41B, TGM2, CORO2B, VPS13C, VCP, UGT8, SYN2, BRINP1, DAAM2, PHF8, FAM117B, RBM12, SDCCAG8, REPS2, TENT5C, FOXQ1, MAP7D2, FAXC,
CCT2, ARF1, SDHB, SMARCA2, PDZD2, POLR2B, GRB10, ABHD14A-ACY1, PPM1G, ENSG00000261832, MAOB, GDI2, ELFN1, AP2B1, TP53INP2, ANKRD52, NIF3L1, GPR155, GSPT1, EVA1C, SPATA2, FKBP9, DDX1, CEP126, ELFN2,
PTGES3, HDAC4, ECH1, ETV5, API5, ENSG00000257767, MED15, CAPNS1, RAB3C, PIK3R1, VPS13D, PNPLA2, MRPL42, TRHDE, LRRC4C, PHYHIPL, ZMYM2, GIT1, SLC7A1, FGFR1, FBXO11, CCDC6, KCNA3, PLCXD3, DTNA,
PACS1, CAMKK2, NADK2, RALGAPA1, PCGF5, JOSD1, UBALD1, ARFGEF2, AGPAT5, BAHD1, IGF2R, PITPNM2, NEDD9, GOLGB1, ABCE1, SEC16A, SIPA1L3, PSMD10, CBFA2T2, SLF2, TSPYL4, ZER1, DAG1, KLHL22, ZBTB37,
CNOT1, PEX5L, CABP1, FLNA, MPRIP, PUM2, SETX, TMT1A, GRIA1, AP2A2, CHM, AGAP1, FBXO38, ASIC4, ALPL, DNM2, ROBO1, TCEAL1, UCHL1, ARF4, VCF2, EIF3D, ATP2B3, SLC1A2, PCCB,
DOCK9, REEP5, N4BP3, RSF1, LARGE1, LRP8, CNTN1, SLC9A7, BICRAL, GGA2, ENO2, CEP152, NOTCH2, PHACTR3, SPTLC2, RORB, MYT1L, C6orf52, TRAPPC4, SENP5, SAMD4A, YWHAB, SLC30A1, PEG3, PPP1R12A,
MKLN1, NCAM2, UBXN4, MDH1, KMT2C, DOCK3, WDR7, G3BP1, THRB, KMT5B, ATP1B1, TMEM131, POLR1C, CADM3, CLPTM1, MBNL2, CBL, DLG1, ITGB8, NR2C2, DHX16, MPI, ZNF385B, APC, CADPS,
LRRC8B, LY75-CD302, MAN2A2, SMARCB1, SPIN1, TOP1, MED12L, GRP, RGS4, USP11, BAX, DIXDC1, CEP135, MRPS2, NUFIP2, RNH1, AP3B1, TJP1, AKAP13, B3GAT1, TCF4, DLC1, LIN54, KDM6A, PANK4,
CSNK1D, MRPS30, NOVA1, PICALM, TOB1, UTP6, POGK, DSTYK, TRIO, SH3BGRL3, OTUD5, HCFC1, ZNF536, ANKRD11, ENPP2, RAB6B, RBFOX2, SOX5, CYP2J2, SETBP1, COMMD9, BAG4, RPL31, RUSC1, DPY19L1,
ZMIZ1, PCDHGC4, NIPSNAP1, TMEM126B, GGNBP2, FOXJ3, FAM222B, CASTOR2, SEC61A1, ETFA, USP9X, CCDC158, RINT1, ODC1, FUT9, RGMB, SLC71A2, RAB7A, RHNO1, HMGXB3, GNL1, ARL6IP5, MAPRE1, C1QTNF4, CHI3L1,
AHCY, SS18L1, TSC1, AAK1, DCAF8, UBR3, PCYT1A, RNF10, DDR1, HNRNPD, FRYL, UBE2N, MAP1A, OTUD7B, DVL2, PFKM, COMMD10, PCYOX1, FBXL17, CPD, SMPD1, GLG1, ALDH2, ABCC5, IQCJ-SCHIP1,
PPP1R3D, RUNX3, ATRX, KCNAB3, ENAH, ARMC5, UBAP1, VPS11, ZDBF2, ZNF687, MTUS1, PEAK1, PPP1R10, CACNA1I, ENSG00000285238, PER1, SLC30A9, CREG2, PDS5B, NAV1, ZYG11B, ZNF236, JDP2, FCHSD2, DST,
SPPL2A, LRRC41, YLPM1, PCLO, ENSG00000254692, SNX17, CEP350, SYTL2, TRAPPC8, PHF2, GPR27, DNAJC6, EIF2B4, KLHL3, PDIA3, NFAT5, HAGH, TAMM41, UNC80, H2AC8, GRHPR, ESYT2, P4HA1, SON, CDH10,
PODXL, ZNF654, SLC29A1, DNM1L, GLCCI1, SUMO2, ENSG00000289027, STMN4, TAS2R13, PNPLA3, TTLL7, NCOA1, ITPR2, IPO7, LRMDA, ROCK1, NT5E, MDN1, CNTN2, MED24, EFS, C1QTNF2, SLC2A13, CAMTA1, NCKAP1,
YIPF3, CPSF6, MLEC, FLII, DOCK4, MVP, SQLE, PPP1R9B, GPR63, SMARCC2, UNC79, GPD1, ABHD14A, CLCN6, UHMK1, MRTFB, ACHE, C1QTNF1, SAT1, NRBP2, RAB2A, TOPORS, GPR37L1, GRIN2B, CTSA,
ZSWIM6, EYA3, CAMK2N2, GPR162, NUAK1, ZNF592, SMAD2, SF1, EWSR1, LAMB2, SCN3B, LY75, WSCD2, ST18, ZNF207, SHROOM4, VMP1, FYN, BRD7, POP1, STX7, DLGAP2, SRGAP3, BLOC1S2, OGDHL,
MEGF10, HCFC2, ANAPC10, ADCY6, CNTNAP1, GLO1, HECTD2, FRMD6, ELAPOR2, CFAP47, ARHGAP12, CIAO1, TMEM59, MARCHF8, LPAR1, ADGRL1, RASD1, DPYSL3, PTPN11, AP5B1, SCN3A, CEP290, GABRB2, SESTD1, CHERP,
KPNA1, HOOK3, CERS2, TELO2, GTF3C3, MPPED1, CYP51A1, MPDZ, PDIK1L, FAM234A, INSYN2B, ATP8A2, SOCS5, PHAX, PLPPR4, MTSS1, CLPB, TRIM44, PPP1R3F, CDC42BPA, PCDH1, NFKB1, KIAA0232, NFYC, DCP2,
CIT, SPECC1, PTDSS1, MBLAC2, SEC13, NDRG3, VPS4B, CCNQ, TMPO, PRKRA, HSPA1B, RHOBTB3, WIPF1, DAB2IP, ANKRD10, VAPB, SYNE2, NKRF, MYBBP1A, SMG1, DOP1A, ENSG00000272741, KLF7, NEFM, TAF1L,
ADGRG1, ARMCX5-GPRASP2, ITGB4, LETMD1, SART3, MFSD6, MPP2, CLN3, SCG2, UBR4, CPNE5, RC3H2, COG4, THRAP3, PTBP2, IFT172, SUPT3H, NWD2, TXNDC5, LRFN3, CSTF2, MTURN, TUT7, DYNC1H1, CCNT1,
TRMT61B, MARF1, ZNF287, TGFB1I1, UBE2J1, ACAD9, ZBED8, YARS1, ENSG00000281348
